Disease: immunodeficiency 76
Species: Homo sapiens
Database: GenCC gene-disease validity submissions
Identifier: MONDO:0030898

Genes (1):
- FCHO1 (FCH and mu domain containing endocytic adaptor 1): definitive (autosomal recessive, ClinGen) PMID:20448150 PMID:30822429; strong (autosomal recessive, Labcorp Genetics (formerly Invitae)) PMID:30822429; strong (autosomal recessive, PanelApp Australia) PMID:30822429 PMID:32098969; supportive (autosomal recessive, Orphanet) PMID:32098969
